Gene set: Partial atrioventricular canal
Species: Homo sapiens
Database: Enrichr library Rare Diseases AutoRIF ARCHS4 Predictions
Set type: genes associated with a disease
Resource: https://amp.pharm.mssm.edu/geneshot/

Genes (200):
EIF4G1, FUBP3, TRRAP, USP24, SPTAN1, EEF2, COL12A1, GATAD2A, DIDO1, NUP205, LAMC1, BCL9L, UBR4, PRRC2A, ZDHHC5, POLR2A, INCENP, CMTR1, NUP153, ZFYVE9, NFE2L1, FSTL1, HNRNPU, MAML1, UPF1,
CAPRIN1, PKM, SASH1, ISY1-RAB43, SERPINH1, EIF4H, UBFD1, AMOTL1, EIF4G2, EXOC7, SUPT6H, YAP1, KIF1C, NUFIP2, MYO1C, CDK16, ZC3H7B, MPRIP, PHRF1, GCN1, PRRC2B, FKBP10, ZNF664, SPTBN1, TPM4,
TRAM2, CYTH3, BIVM-ERCC5, SMG6, LDB1, FAM168A, STRN, DYNC1H1, MYOF, FAM168B, UBQLN1, TRIO, TRAPPC10, MYH9, HECTD1, SNX33, TRIP12, SMARCD1, ATP8B2, WDR1, SKI, SEPTIN9, GNB1, MACF1, MBTPS1,
SRCAP, GANAB, CIC, NDST1, DDB1, MAP4K4, KRT78, IPO7, MAP4, ARHGAP35, RAD23B, ABL1, SP1, TNPO1, ESYT2, PCDHGB5, PACS1, GTF3C1, SLC12A4, SREBF2, ACTN4, MAPKAP1, SBF1, HNRNPL, ATP2B4,
SH3BP4, NSD1, GPR107, MRC2, ILF3, HIRA, ILRUN, ASXL1, CRNN, KDM5C, ZNF592, AP2B1, PIP5K1A, SPRR3, SH3BP5L, SACS, DCTN1, TCF20, CPSF7, ATN1, PTK7, PBX2, TBCD, COL6A1, HEG1,
PLCG1, HNRNPK, LMNB2, BLTP2, TLN1, APP, SH3PXD2A, RAB5B, MFN2, RNF169, ANKRD52, PRPF8, MTOR, CRTAP, SZRD1, ARCN1, ZFP91, ITGB1, CCAR2, LASP1, HNRNPUL1, NOTCH2, GTF2IP4, ANKRD17, MEGF8,
CNOT1, HTT, HUWE1, NOP9, CARM1, UBA1, TIMP2, SRRM2, ATXN7L3, NONO, GBF1, UGGT1, AFF4, LAMB2, GTF2I, DDX17, SMG5, DVL3, CLIC4, CDC42BPB, DAG1, RALGAPB, NACC1, VCP, ADD1,
UBP1, ACIN1, INPPL1, XPOT, FLNA, KDM3B, NFIX, SEC61A1, HDLBP, CHD3, CABIN1, RAB11FIP5, CTIF, FAM120A, WNK1, CLTC, KIF13A, TAOK2, SEC16A, PTPRS, KHSRP, USP19, TEAD1, KIRREL1, LRP1
